Set: peptidase inhibitor activity
Species: Homo sapiens
Database: Harmonizome dataset GO Molecular Function Annotations 2023
Description: Stops, prevents or reduces the activity of a peptidase, any enzyme that catalyzes the hydrolysis peptide bonds. (Gene Ontology, GO_0030414)
Link: http://amigo.geneontology.org/amigo/term/GO:0030414
Set type: molecular function
Association: gene-molecular function associations from curated gene annotations
Measurement: association by literature curation

Genes (38):
- PCSK1N (proprotein convertase subtilisin/kexin type 1 inhibitor)
- GPC3 (glypican 3)
- SPP2 (secreted phosphoprotein 2)
- SERPINF2 (serpin family F member 2)
- SMR3A (submaxillary gland androgen regulated protein 3A)
- PI3 (peptidase inhibitor 3)
- SPINK2 (serine peptidase inhibitor Kazal type 2)
- SERPIND1 (serpin family D member 1)
- CAST (calpastatin)
- CSTB (cystatin B)
- TIMP2 (TIMP metallopeptidase inhibitor 2)
- USP14 (ubiquitin specific peptidase 14)
- TFPI (tissue factor pathway inhibitor)
- THBS1 (thrombospondin 1)
- LPA (lipoprotein(a))
- OPRPN (opiorphin prepropeptide)
- WFDC2 (WAP four-disulfide core domain 2)
- ITIH4 (inter-alpha-trypsin inhibitor heavy chain 4)
- CST3 (cystatin C)
- PROS1 (protein S)
- RENBP (renin binding protein)
- AHSG (alpha 2-HS glycoprotein)
- A2M (alpha-2-macroglobulin)
- SPINK1 (serine peptidase inhibitor Kazal type 1)
- RECK (reversion inducing cysteine rich protein with kazal motifs)
- SMR3B (submaxillary gland androgen regulated protein 3B)
- SIMC1 (SUMO interacting motifs containing 1)
- CST7 (cystatin F)
- ITIH3 (inter-alpha-trypsin inhibitor heavy chain 3)
- ITIH2 (inter-alpha-trypsin inhibitor heavy chain 2)
- SLPI (secretory leukocyte peptidase inhibitor)
- PSMF1 (proteasome inhibitor subunit 1)
- TIMP1 (TIMP metallopeptidase inhibitor 1)
- UCHL5 (ubiquitin C-terminal hydrolase L5)
- PZP (PZP alpha-2-macroglobulin like)
- A2ML1 (alpha-2-macroglobulin like 1)
- SERPINB1 (serpin family B member 1)
- SPINT2 (serine peptidase inhibitor, Kunitz type 2)
